# PD229193

Organism: Homo sapiens
Source: Probes & Drugs

Targets (6):
- KMT2A (lysine methyltransferase 2A): biochemical pActivity 4.7
- MEN1 (menin 1): biochemical pActivity 4.7
- GALK1 (galactokinase 1): biochemical pActivity 4.58
- RORC (RAR related orphan receptor C): biochemical pActivity 4.72
- TGR: biochemical pActivity 5.85
- FFP: biochemical pActivity 4.1
